proteasome storage granule
Drosophila melanogaster, Gene Ontology annotations

An aggregation of proteasome core protease (CP) and regulatory particle (RP) complexes that localizes in the cytoplasm as dot-like structures when cells are in a quiescent state.

Identifier: GO:0034515
Parent terms: is a intracellular membraneless organelle; part of cytoplasm
Aspect: cellular component
Evidence codes: IBA biological aspect of ancestor; IEA electronic annotation

Genes annotated directly (2):
- Rpn1 (Regulatory particle non-ATPase 1): is active in, IBA | located in, IEA
- Rpn2 (Regulatory particle non-ATPase 2): is active in, IBA | located in, IEA
